HSFY2 (heat shock transcription factor Y-linked 2)
Homo sapiens, ChEA3 tissue library, retina

Content: genes co-expressed with the factor in samples of this tissue

Co-expressed genes (300):
UTY, USP9Y, USP9YP14, ZFY, USP9YP28, KDM5D, TMSB4Y, NLGN4Y, DDX3Y, PCDH11Y, EIF1AY, ANOS2P, RPS4Y1, PPP1R16B, PDE4B, ARSDP1, TRPV1, WBP2NL, CALM1, CA10, TXLNGY, SPON1, LINC02693, LRRC49, TUB,
ZNF577, KIFAP3, MPO, ASTN1, TMCC1, MGARP, ATP9A, TADA2A, CTNNA2, USP9YP10, MAPT, OR3A1, GRIA1, PDZD4, RD3L, TJP2, GPM6B, SYT11, SNN, ANK2, GPRASP1, SLC9A6, SYBU, CHGB, FAM168A,
MTURN, MTUS1, ATCAY, FRMD3, PEG3, OR3A2, OFD1P4Y, PAK5, CNTN4, ANKS1A, ADCY1, PJA1, PFKM, CHD5, TUBB2A, HEATR5B, CELF4, GABBR1, SPP1, CHD6, PCYT1B, AMY2B, SEPTIN6, NKAPL, PAK3,
ELMOD1, RTN1, SORBS1, GLRA2, GPRASP3, DOP1A, ZNF880, LONRF2, KCTD15, MTUS2, SLC1A3, BTBD3, CIRBP, WDR47, UNC13A, ESRRG, DGKI, PRSS35, PRKCB, RNF112, JPH4, NT5C2, DENND4A, IGSF11, PPP1R2P5,
TENM1, TIAM1, DIPK1C, NGRN, ABAT, KCTD7, RALGAPA1, HSFY3P, DUSP26, LSAMP, SYP, SFMBT2, B3GALT2, MGAT3, FAM219B, SIPA1L2, RGS16, NLGN3, NAP1L1P2, EZH1, FOLH1B, VASH1, OR5AC4P, GPRASP2, NKAIN2,
TTBK2, CDK14, TMEM74, ZNF541, DOK6, GATB, DPPA2P1, DLG4, PCSK2, DDX25, HMGCLL1, CAMSAP1, VSTM2B, LETM1P2, SCAPER, NTSR2, PNMA8A, ANKRD12, STK32A, ABLIM1, GABRB3, RALGPS1, VSX2, MAP6, PTPRT,
ZNF540, HTR4, TBL1Y, PTPN5, ATXN7L3B, ZNF418, CHN2, MAGEE2, DEFA5, SNX10, GABRA3, KCND3, INPP5F, TSPYL5, TMEM220, TNR, KLHL8, IL1RAPL2, RP5-1028K7.3, PLCH1, NRXN2, PRPSAP2, CELF5, MTMR7, RGS8,
CADM2, ACVR1B, ZNF534, DSCAM, CNTNAP2, ARHGEF9, DLG2, YY1AP1, GASK1A, USH2A, GPR37, DRD5, RASSF2, MAGEE1, CATSPERT, ATP6V1G2, KDM3B, TRIB2, RP11-382M14.1, YPEL2, AGO4, AIPL1, MAPRE2, ZDHHC8BP, SMPD3,
SNTG2, C3orf70, CACNA1F, GABRR3, TAFA5, ZCCHC12, PIP4K2B, DCST1, AC074141.1, NGB, SLC4A10, ZNF782, OLFM3, SUGP2, ACSL3, ZNF432, WDR17, SSX2IP, RP11-554D14.2, SLC35F1, KIF21A, VSTM2A, CADM3, CACNA2D2, ZNF135,
PHLPP2, DYRK1A, NAB1, NAPSB, STMN3, CDH12, CLCN4, RP11-849F2.7, CNKSR2, KRT17P2, SYT13, ZNF780B, TTYH1, RP11-231C14.6, SV2B, PPFIA2, KRT222, SDHAP1, LNP1, RASAL2, ZNF885P, KCNA5, ZNF578, TMEM215, FMN1,
RBFOX1, RAB3C, MAPK4, PLA2G12B, FBXO21, MAP2, UNC13B, KLHDC8A, CHD9, CTD-3018O17.5, FRY, CDS2, ZNF641, PPM1E, FRMPD2, THSD7B, LAMP5, PDE6B, PPP2R2B, CHRNB2, MYT1, RET, CTB-167G5.7, PEA15, SLC25A12,
B3GALNT1, BRD10, RBP3, EPB41L5, CFAP47, AGTPBP1, GAD2, RIMS4, RUNDC3A, ANKRD46, SYNPR, MTA2, MATCAP1, PGBD5, SOBP, RBM11, TRIM2, GDPD2, BTRC, CCDC177, RASSF4, TERF2IP, ANO2, CEP192, TMEM35A
